# dopamine metabolic process

Organism: Xenopus laevis
Source: Gene Ontology annotations
Aspect: biological process
Evidence codes: IEA electronic annotation

The chemical reactions and pathways involving dopamine, a catecholamine neurotransmitter and a metabolic precursor of noradrenaline and adrenaline.

Genes annotated directly (2):
- comt.2.S (catechol-O-methyltransferase gene 2 S homeolog): acts upstream of or within, IEA
- comt.S (catechol-O-methyltransferase S homeolog): acts upstream of or within, IEA

Further genes annotated to more specific terms (1):
- th.S (tyrosine hydroxylase S homeolog)

Identifier: GO:0042417
Synonyms: dopamine metabolism
Parent terms: is a catecholamine metabolic process
Child terms with annotated genes: dopamine biosynthetic process (1)
